Organism: Homo sapiens
Source: miEAA, NPInter mature

microRNAs (44):
hsa-miR-105-3p hsa-miR-1250-5p hsa-miR-1253 hsa-miR-1286 hsa-miR-130b-3p hsa-miR-132-3p hsa-miR-146a-3p hsa-miR-146b-5p hsa-miR-155-3p hsa-miR-212-3p hsa-miR-301a-3p hsa-miR-3065-3p hsa-miR-30a-3p hsa-miR-30b-3p hsa-miR-30c-1-3p hsa-miR-30d-3p hsa-miR-30e-3p hsa-miR-3143 hsa-miR-3153 hsa-miR-3160-3p hsa-miR-3166 hsa-miR-320a-3p hsa-miR-320b hsa-miR-320c hsa-miR-320d
hsa-miR-33a-3p hsa-miR-373-3p hsa-miR-374a-3p hsa-miR-374b-3p hsa-miR-382-5p hsa-miR-409-5p hsa-miR-4298 hsa-miR-508-3p hsa-miR-539-5p hsa-miR-589-3p hsa-miR-596 hsa-miR-610 hsa-miR-616-3p hsa-miR-7-1-3p hsa-miR-7-2-3p hsa-miR-708-3p hsa-miR-7153-5p hsa-miR-802 hsa-miR-888-3p

microRNA set: VPS41
